# protein kinase B signaling

Organism: Danio rerio
Source: FishEnrichr library Phenotype GeneRIF Predicted zscore
Set type: genes predicted for the term from their co-expression with genes already linked to it

Genes (73):
- ephb4b (eph receptor B4b)
- rab11a (RAB11a, member RAS oncogene family)
- kitlga (kit ligand a)
- tjp3 (tight junction protein 3)
- myh10 (myosin, heavy chain 10, non-muscle)
- crim1 (cysteine rich transmembrane BMP regulator 1 (chordin-like))
- iars1 (isoleucyl-tRNA synthetase 1)
- map1b (microtubule-associated protein 1B)
- grhl1 (grainyhead like transcription factor 1)
- ncor1 (nuclear receptor corepressor 1)
- pes1 (pescadillo ribosomal biogenesis factor 1)
- rhbg (Rh family B glycoprotein)
- erbb2 (erb-b2 receptor tyrosine kinase 2)
- cavin1b (caveolae associated protein 1b)
- gpc4 (glypican 4)
- itgav (integrin subunit alpha V)
- foxg1a (forkhead box G1a)
- foxo4 (forkhead box O4)
- col4a5 (collagen type IV alpha 5 chain)
- kita (KIT proto-oncogene, receptor tyrosine kinase a)
- cdk4 (cyclin dependent kinase 4)
- paics (phosphoribosylaminoimidazole carboxylase, phosphoribosylaminoimidazole succinocarboxamide synthetase)
- gdf6a (growth differentiation factor 6a)
- ncor2 (nuclear receptor corepressor 2)
- myo1ea (myosin IEa)
- kdm6ba (lysine demethylase 6Ba)
- wnt5b (wingless-type MMTV integration site family, member 5b)
- tjp2b (tight junction protein 2b (zona occludens 2))
- alcamb (activated leukocyte cell adhesion molecule b)
- canx (calnexin)
- cd2ap (CD2 associated protein)
- metap2b (methionyl aminopeptidase 2b)
- clcn2c (chloride voltage-gated channel 2c)
- ldb1b (LIM domain binding 1b)
- cers2b (ceramide synthase 2b)
- vgll4b (vestigial-like family member 4b)
- ahr2 (aryl hydrocarbon receptor 2)
- pard6gb (par-6 family cell polarity regulator gamma b)
- jupa (junction plakoglobin a)
- atr (ATR checkpoint kinase)
- myh9a (myosin, heavy chain 9a, non-muscle)
- ddx46 (DEAD-box helicase 46)
- tars1 (threonyl-tRNA synthetase 1)
- gnb1a (G protein subunit beta 1a)
- panx1a (pannexin 1a)
- robo2 (roundabout, axon guidance receptor, homolog 2 (Drosophila))
- myo5b (myosin VB)
- cxadr (CXADR cell adhesion molecule)
- fzd2 (frizzled class receptor 2)
- trpm7 (transient receptor potential cation channel, subfamily M, member 7)
- csnk1da (casein kinase 1, delta a)
- wwtr1 (WW domain containing transcription regulator 1)
- col18a1a (collagen type XVIII alpha 1 chain a)
- myo6b (myosin VIb)
- fam49a
- gfpt1 (glutamine--fructose-6-phosphate transaminase 1)
- ephb4a (eph receptor B4a)
- smarcc1a (SWI/SNF related BAF chromatin remodeling complex subunit C1a)
- ism1 (isthmin 1)
- cemip2 (cell migration inducing hyaluronidase 2)
- tfap2a (transcription factor AP-2 alpha)
- gata6 (GATA binding protein 6)
- casp3a (caspase 3, apoptosis-related cysteine peptidase a)
- lamb1a (laminin subunit beta 1a)
- dlx3b (distal-less homeobox 3b)
- jag2b (jagged canonical Notch ligand 2b)
- mmp15b (matrix metallopeptidase 15b)
- cdh2 (cadherin 2, type 1, N-cadherin (neuronal))
- rock2a (rho-associated, coiled-coil containing protein kinase 2a)
- dusp6 (dual specificity phosphatase 6)
- krt8 (keratin 8)
- gatm (glycine amidinotransferase (L-arginine:glycine amidinotransferase))
- hs3st1l2 (heparan sulfate (glucosamine) 3-O-sulfotransferase 1-like 2)
